microRNA set: acetylcholine secretion (GO:0061526)
Species: Homo sapiens
Database: miEAA, GO Annotations indirect mature

microRNAs (7):
hsa-miR-5187-5p hsa-miR-6728-5p hsa-miR-764 hsa-miR-6744-5p hsa-miR-6506-5p hsa-miR-552-3p hsa-miR-619-5p
